# Subcortical U fiber lesion

Organism: Homo sapiens
Source: Human Phenotype Ontology gene annotations

Abnormal morphology of subcortical U fibers, typically as assessed by abnromal intensity on magnetic resonance imaging of the brain.

Genes with this phenotype in their diseases (1):
- AHDC1 (AT-hook DNA binding motif containing 1): AHDC1-related intellectual disability - obstructive sleep apnea - mild dysmorphism syndrome (OMIM:615829, 1/7)

Identifier: HP:6000995
Synonyms: Subcortical U fiber involvement
Parent terms: is a Abnormal cerebral subcortex morphology
